heart disease
Rattus norvegicus, Alliance of Genome Resources disease annotations

A cardiovascular system disease that involves the heart.

Identifier: DOID:114
Synonyms: cardiac disease; cardiac diseases; heart diseases
Parent terms: is a thoracic disease; is a cardiovascular system disease
Child terms with annotated genes: hereditary systemic amyloidosis 1 (1); cardiomyopathy (747); endocardium disease (16); pericardium disease (2); chronic atrial and intestinal dysrhythmia (1); FICUS syndrome (1); GM1 gangliosidosis type 1 (1); immunoglobulin light chain amyloidosis (4); agenesis of corpus callosum, cardiac, ocular, and genital syndrome (1); lethal congenital glycogen storage disease of heart (3); heart conduction disease (131); endocarditis (1); hypertensive heart disease (2); cystic echinococcosis (7); congenital heart disease (419); heart valve disease (294); congestive heart failure (291); Cardiac Arrhythmias (118); Cardiomegaly (281); Ventricular Outflow Obstruction (227); Myocardial Ischemia (503); heart aneurysm (2); toxocariasis (1)
Further genes annotated only to more specific terms: 1223
Evidence codes: IAGP association of genotype and phenotype; IDA direct assay; IEA electronic annotation; IEP expression pattern; IMP mutant phenotype

Associated genes (488):
- A2m: implicated, IDA PMID:12494268 | marker via orthology, IEA based on A2M (Hsa)
- Abcc9 (ATP binding cassette subfamily C member 9): marker, IEP PMID:15115899
- Acacb: marker, IEP PMID:30644033
- Ace: implicated, IMP PMID:10072897; IMP PMID:24342267; IMP PMID:25663023; 1 more | marker, IEP PMID:12131554; IEP PMID:7585810 | implicated via orthology, IEA based on ACE (Hsa)
- Ace2: marker, IEP PMID:18544849; IEP PMID:21148624 | implicated via orthology, IEA based on ACE2 (Hsa)
- Acot2: marker, IEP PMID:15292030
- Acta1 (actin, alpha 1, skeletal muscle): marker, IEP PMID:16452123
- Acvr1b (activin A receptor type 1B): marker, IEP PMID:14993131
- Ada (adenosine deaminase): marker via orthology, IEA based on ADA (Hsa)
- Adam17: marker, IEP PMID:23850346
- Adamts13: marker via orthology, IEA based on ADAMTS13 (Hsa)
- Adipoq: marker via orthology, IEA based on ADIPOQ (Hsa)
- Adm: marker via orthology, IEA based on ADM (Hsa) | implicated, IDA PMID:16715121
- Adora1: implicated, IDA PMID:20334814
- Adrb1: implicated via orthology, IEA based on ADRB1 (Hsa) | implicated, IMP PMID:17143192
- Adrb2 (adrenoceptor beta 2): implicated via orthology, IEA based on ADRB2 (Hsa)
- Adrb3: implicated via orthology, IEA based on ADRB3 (Hsa)
- Ager: implicated via orthology, IEA based on AGER (Hsa) | marker, IEP PMID:21802905; IEP PMID:24630381 | marker via orthology, IEA based on AGER (Hsa)
- Agt: implicated, IDA PMID:21367774; IDA PMID:24342267
- Agtr1a: marker, IEP PMID:11324571 | implicated, IMP PMID:21367774 | implicated via orthology, IEA based on AGTR1 (Hsa)
- Agtr1b: marker, IEP PMID:11324571 | implicated via orthology, IEA based on AGTR1 (Hsa)
- Agtrap: marker, IEP PMID:18725581
- Agxt2: implicated via orthology, IEA based on AGXT2 (Hsa)
- Ahr: marker, IEP PMID:23528973
- Akap5: implicated via orthology, IEA based on AKAP5 (Hsa)
- Akr1b1: implicated, IDA PMID:16567803
- Akt1: implicated, IDA PMID:21357504
- Alb: marker via orthology, IEA based on ALB (Hsa)
- Aldh2: marker, IEP PMID:20957334 | implicated, IDA PMID:18787169
- Ampd1: implicated via orthology, IEA based on AMPD1 (Hsa)
- Ank2 (ankyrin 2): implicated via orthology, IEA based on ANK2 (Hsa)
- Ankrd1: implicated, IDA PMID:10904011
- Anxa2: marker, IEP PMID:10603972
- Anxa5: marker, IEP PMID:10603972; IEP PMID:8056721
- Apln: marker, IEP PMID:16674982
- Apoa4: implicated via orthology, IEA based on APOA4 (Hsa)
- Apob: implicated via orthology, IEA based on APOB (Hsa)
- Apoc2: implicated via orthology, IEA based on APOC2 (Hsa)
- Apoc3: implicated via orthology, IEA based on APOC3 (Hsa)
- Apoe: implicated via orthology, IEA based on APOE (Hsa)
- Arnt: marker, IEP PMID:23528973
- Atf3: implicated via orthology, IEA based on ATF3 (Hsa)
- Atg16l1: marker, IEP PMID:24998254
- Atg5: marker, IEP PMID:24998254
- Atp1a2: implicated, IDA PMID:15644428
- Atp2a1: implicated via orthology, IEA based on SERCA (Dme)
- Atp2a2: marker, IEP PMID:23458196 | implicated, IDA PMID:29792884 | implicated via orthology, IEA based on SERCA (Dme)
- Atp2a3: implicated via orthology, IEA based on SERCA (Dme)
- Atp5f1d: marker, IEP PMID:25738576; IEP PMID:25880160
- Atp5pf: marker, IEP PMID:25900768
- Avpr1a (arginine vasopressin receptor 1A): implicated, IMP PMID:18467593
- Bad: implicated, IDA PMID:21921241
- Bak1: implicated, IDA PMID:18993028
- Bax: marker, IEP PMID:19820199; IEP PMID:22014268; IEP PMID:26959484
- Bcl2: marker, IEP PMID:22014268
- Bdkrb1 (bradykinin receptor B1): marker, IEP PMID:12489796
- Bdkrb2: marker, IEP PMID:12489796
- Becn1: marker, IEP PMID:23326547; IEP PMID:24998254
- Bmp10: marker, IEP PMID:17921333
- Ca9: marker, IEP PMID:16714773
- Cacna1g: marker, IEP PMID:14615287
- Cacna2d2: marker via orthology, IEA based on CACNA2D2 (Hsa) | implicated, IMP PMID:28469787 | marker, IEP PMID:28469787
- Camk2d: marker, IEP PMID:26619200
- Casp12: marker, IEP PMID:28825094
- Casp3: marker, IEP PMID:28825094
- Casp8: marker, IEP PMID:28825094
- Casp9: marker, IEP PMID:15805231; IEP PMID:28825094
- Cat: marker, IEP PMID:19298531
- Cav1: marker, IEP PMID:17487232
- Ccl2: marker, IEP PMID:10068207
- Ccn1: implicated via orthology, IEA based on CCN1 (Hsa)
- Ccn2: implicated, IDA PMID:19707545
- Ccnd2 (cyclin D2): marker, IEP PMID:26300251
- Ccr5: implicated via orthology, IEA based on CCR5 (Hsa)
- Cd14 (CD14 molecule): marker via orthology, IEA based on CD14 (Hsa)
- Cd247: implicated, IMP (Cd247<em9Mcwi>) PMID:36548630; IMP PMID:36548630
- Cd36: marker via orthology, IEA based on CD36 (Hsa) | implicated, IMP PMID:22128087 | marker, IEP PMID:26579575
- Cd38: implicated, IDA PMID:12111041; IMP PMID:18719074
- Cd40: implicated, IDA PMID:19565716 | implicated via orthology, IEA based on CD40 (Hsa)
- Cd40lg: implicated, IDA PMID:19565716; IDA PMID:23819214 | marker via orthology, IEA based on CD40LG (Hsa) | marker, IEP PMID:19204010
- Cd44: marker, IEP PMID:18196276
- Cdh5: marker, IEP PMID:25593290
- Cdkn1b: marker, IEP PMID:9321826
- Cma1: implicated via orthology, IEA based on CMA1 (Hsa)
- Cnot1: implicated via orthology, IEA based on Not1 (Dme)
- Cnot4: implicated via orthology, IEA based on Cnot4 (Dme)
- Cnot6: implicated via orthology, IEA based on twin (Dme)
- Cnot6l: implicated via orthology, IEA based on twin (Dme)
- Cnot7: implicated via orthology, IEA based on Pop2 (Dme)
- Cnot8: implicated via orthology, IEA based on Pop2 (Dme)
- Col1a1: marker, IEP PMID:21769867; IEP PMID:27318893 | implicated, IDA PMID:19019833
- Col3a1: marker, IEP PMID:27318893
- Coq7: marker, IEP PMID:17130255
- Corin: implicated via orthology, IEA based on CORIN (Hsa) | marker, IEP PMID:15191894
- Cox5b: marker, IEP PMID:16132109
- Cp: marker, IEP PMID:19188839
- Cpb2: implicated via orthology, IEA based on CPB2 (Hsa)
- Cpt1a (carnitine palmitoyltransferase 1A): marker, IEP PMID:30644033
- Crem: implicated via orthology, IEA based on CREM (Hsa)
- Crhr2: marker, IEP PMID:11087261
- Crp: implicated via orthology, IEA based on CRP (Hsa) | marker, IEP PMID:21122204
- Cryab: implicated, IDA PMID:11945023
- Cs: implicated, IDA PMID:12941647
- Csf3: implicated via orthology, IEA based on CSF3 (Hsa)
- Csrp3: marker, IEP PMID:11113014
- Ctf1: marker via orthology, IEA based on CTF1 (Hsa)
- Ctnnd1: marker, IEP PMID:25593290
- Cx3cr1: implicated via orthology, IEA based on CX3CR1 (Hsa)
- Cxcr4: implicated, IMP PMID:21294880
- Cyba: implicated via orthology, IEA based on CYBA (Hsa)
- Cyp11a1: marker, IEP PMID:19349910
- Cyp11b1: marker, IEP PMID:19349910
- Cyp11b2: implicated, IMP PMID:15364804; IMP PMID:15939810
- Cyp11b3: implicated via orthology, IEA based on CYP11B2 (Hsa)
- Cyp1a1: marker, IEP PMID:23391631; IEP PMID:23528973
- Cyp1b1: implicated, IDA PMID:20805442 | marker, IEP PMID:23528973
- Cyp2c24: implicated via orthology, IEA based on CYP2C19 (Hsa)
- Cyp2c55: implicated via orthology, IEA based on CYP2C19 (Hsa)
- Cyp2c6 (cytochrome P450, family 2, subfamily C, polypeptide 6): implicated via orthology, IEA based on CYP2C19 (Hsa)
- Cyp2c66: implicated via orthology, IEA based on CYP2C19 (Hsa)
- Cyp2j16: implicated via orthology, IEA based on CYP2J2 (Hsa)
- Cyp2j3: implicated via orthology, IEA based on CYP2J2 (Hsa)
- Cyp2j4 (cytochrome P450, family 2, subfamily j, polypeptide 4): implicated via orthology, IEA based on CYP2J2 (Hsa)
- Dab2ip: implicated via orthology, IEA based on DAB2IP (Hsa)
- Dll4: marker, IEP PMID:32089723
- Dmd (dystrophin): implicated, IMP PMID:25310701; IMP (Dmd<em1Ang>) PMID:25310701
- Drd2: implicated, IDA PMID:8287413
- Dsc2: marker, IEP PMID:26708424
- Dsg2 (desmoglein 2): marker, IEP PMID:26708424
- Dusp1: marker, IEP PMID:19347983
- Dusp5: marker, IEP PMID:27318893
- Dyrk1a: marker, IEP PMID:19906449; IEP PMID:24524606; IEP PMID:26619200
- Ece1: marker, IEP PMID:14627492
- Edn1: marker, IEP PMID:16810072; IEP PMID:10543394; IEP PMID:7771559 | implicated, IDA PMID:10601118; IDA PMID:11430925
- Ednra: marker via orthology, IEA based on EDNRA (Hsa)
- Ednrb: marker via orthology, IEA based on EDNRB (Hsa)
- Egfr: implicated, IDA PMID:12624003; IMP PMID:22028338; IMP PMID:31264901
- Eif4e: implicated, IDA PMID:16439989
- Eif4ebp1 (eukaryotic translation initiation factor 4E binding protein 1): implicated, IDA PMID:16439989
- Eif4g1: marker, IEP PMID:16439989
- Enpp1: implicated via orthology, IEA based on ENPP1 (Hsa)
- Ep300: marker, IEP PMID:18697823; IEP PMID:23211718
- Ephx2: implicated via orthology, IEA based on EPHX2 (Hsa)
- Erbb2: marker via orthology, IEA based on ERBB2 (Hsa)
- Errfi1: implicated, IDA PMID:19204184
- Esr2: implicated via orthology, IEA based on ESR2 (Hsa)
- Ezh2: marker, IEP PMID:23727574
- F12: marker via orthology, IEA based on F12 (Hsa)
- F13a1: implicated via orthology, IEA based on F13A1 (Hsa)
- F2: marker via orthology, IEA based on F2 (Hsa)
- F3 (coagulation factor III, tissue factor): implicated via orthology, IEA based on F3 (Hsa)
- F5: implicated via orthology, IEA based on F5 (Hsa)
- Fads1: marker, IEP PMID:22796714
- Fads2 (fatty acid desaturase 2): implicated, IMP PMID:24284026 | marker, IEP PMID:22796714
- Fbn1: implicated via orthology, IEA based on Fbn1 (Mmu) | marker, IEP PMID:15849235
- Fgf2: marker via orthology, IEA based on FGF2 (Hsa) | marker, IEP PMID:18196276
- Fkbp1b: marker, IEP PMID:17506935
- Flt1: marker via orthology, IEA based on FLT1 (Hsa)
- Fn1: marker, IEP PMID:23383330
- Foxo3: marker, IEP PMID:18192848
- Fto: implicated via orthology, IEA based on FTO (Hsa)
- Fxyd1: implicated, IDA PMID:14597563
- Fzd2: marker, IEP PMID:8762054
- Gch1: implicated via orthology, IEA based on GCH1 (Hsa)
- Gdf1: marker via orthology, IEA based on GDF1 (Hsa)
- Ggt1: marker via orthology, IEA based on GGT1 (Hsa)
- Gh1: implicated via orthology, IEA based on GH1 (Hsa)
- Ghrl: implicated via orthology, IEA based on GHRL (Hsa) | marker, IEP PMID:16626506
- Ghsr: marker, IEP PMID:16626506
- Gja1: marker, IEP PMID:23906405; IEP PMID:23951191
- Glul: implicated via orthology, IEA based on GLUL (Hsa)
- Gnai2 (G protein subunit alpha i2): implicated, IDA PMID:11941407
- Gp1ba: implicated via orthology, IEA based on GP1BA (Hsa)
- Gp6: marker via orthology, IEA based on GP6 (Hsa)
- Gpi: implicated via orthology, IEA based on Pgi (Dme)
- Gpt: marker, IEP PMID:30841448
- Gpx1: marker via orthology, IEA based on GPX1 (Hsa)
- Gpx3: marker, IEP PMID:23528973 | marker via orthology, IEA based on GPX3 (Hsa)
- Gpx4: marker via orthology, IEA based on GPX4 (Hsa)
- Grk2: implicated, IMP PMID:26224342 | marker, IEP PMID:23124027 | marker via orthology, IEA based on GRK2 (Hsa)
- Grk3: marker, IEP PMID:20677219
- Gsk3b: implicated, IMP PMID:28440874; IDA PMID:28446231 | marker, IEP PMID:19318234
- Gsn: marker, IEP PMID:30240538
- Gsr: marker, IEP PMID:23528973
- Gstm2: marker, IEP PMID:23528973
- Gstm3: marker, IEP PMID:23528973
- H19 (H19 imprinted maternally expressed transcript): marker via orthology, IEA based on H19 (Hsa) | marker, IEP PMID:27318893
- Hamp: marker, IEP PMID:24424338
- Hand1: marker, IEP PMID:12359233
- Hand2: marker, IEP PMID:12359233; IEP PMID:12955401
- Has1: marker, IEP PMID:18196276
- Has2: marker, IEP PMID:18196276
- Hcn2: marker, IEP PMID:19471099
- Hcn4 (hyperpolarization activated cyclic nucleotide-gated potassium channel 4): marker, IEP PMID:19471099
- Hdac1: marker, IEP PMID:22711276
- Hdac5: marker, IEP PMID:22711276
- Hdac8: marker, IEP PMID:23868068
- Hfe: implicated via orthology, IEA based on HFE (Hsa)
- Hif1a: marker, IEP PMID:17335664
- Hmgb1: implicated via orthology, IEA based on HMGB1 (Hsa)
- Hmgb1-ps33: implicated via orthology, IEA based on HMGB1 (Hsa)
- Hmgb1-ps34: implicated via orthology, IEA based on HMGB1 (Hsa)
- Hmgb1-ps8: implicated via orthology, IEA based on HMGB1 (Hsa)
- Hmgb1l2: implicated via orthology, IEA based on HMGB1 (Hsa)
- Hmgb1l5: implicated via orthology, IEA based on HMGB1 (Hsa)
- Hmgcr: implicated via orthology, IEA based on HMGCR (Hsa)
- Hmox1: marker, IEP PMID:15734859 | implicated via orthology, IEA based on HMOX1 (Hsa) | marker via orthology, IEA based on HMOX1 (Hsa)
- Hp: marker via orthology, IEA based on HP (Hsa)
- Hras: implicated via orthology, IEA based on Ras85D (Dme)
- Hrasl1: implicated via orthology, IEA based on Ras85D (Dme)
- Hsd11b1 (hydroxysteroid 11-beta dehydrogenase 1): implicated via orthology, IEA based on HSD11B1 (Hsa)
- Hsf1: implicated, IDA PMID:25804640
- Hspa1a: implicated via orthology, IEA based on HSPA1A (Hsa)
- Hspb7: implicated via orthology, IEA based on hspb7 (Dre)
- Hspd1: marker, IEP PMID:12872233 | implicated via orthology, IEA based on HSPD1 (Hsa)
- Hspd1l1: implicated via orthology, IEA based on HSPD1 (Hsa)
- Igf1: implicated, IDA PMID:16698918 | implicated via orthology, IEA based on IGF1 (Hsa) | marker, IEP PMID:10090325 | marker via orthology, IEA based on IGF1 (Hsa)
- Igf1r: implicated, IDA PMID:10090325
- Igfals (insulin-like growth factor binding protein, acid labile subunit): implicated via orthology, IEA based on IGFALS (Hsa)
- Igfbp3: implicated via orthology, IEA based on IGFBP3 (Hsa)
- Igfbp5: implicated via orthology, IEA based on IGFBP5 (Hsa)
- Il18 (interleukin 18): implicated, IMP PMID:20644901
- Il1b (interleukin 1 beta): implicated via orthology, IEA based on IL1B (Hsa) | marker, IEP PMID:15542404
- Il33: implicated, IDA PMID:17492053
- Il6: marker via orthology, IEA based on IL6 (Hsa) | marker, IEP PMID:15542404; IEP PMID:26959484; IEP PMID:32178736
- Irf8: implicated via orthology, IEA based on IRF8 (Hsa)
- Itga2: implicated via orthology, IEA based on ITGA2 (Hsa)
- Itga3 (integrin subunit alpha 3): marker, IEP PMID:1835909
- Itgam: marker via orthology, IEA based on ITGAM (Hsa)
- Itgav (integrin subunit alpha V): implicated via orthology, IEA based on ITGAV (Hsa)
- Itgb3: implicated via orthology, IEA based on ITGB3 (Hsa)
- Jak2: marker, IEP PMID:23404057
- Jun: marker, IEP PMID:14512277
- Jup: implicated via orthology, IEA based on JUP (Hsa)
- Kat2b: implicated via orthology, IEA based on KAT2B (Hsa)
- Kat8: implicated via orthology, IEA based on KAT8 (Hsa)
- Kcna5: implicated, IDA PMID:15876811
- Kcne1: marker, IEP PMID:20381460
- Kcne2: marker, IEP PMID:20381460
- Kcnj11: marker, IEP PMID:26591689
- Kcnj8: implicated via orthology, IEA based on KCNJ8 (Hsa) | marker, IEP PMID:26591689; IEP PMID:9399952
- Kcnk18 (potassium two pore domain channel subfamily K member 18): implicated via orthology, IEA based on sand (Dme)
- Kcnk2: marker, IEP PMID:23232841; IEP PMID:24705172
- Kcnmb1: implicated via orthology, IEA based on KCNMB1 (Hsa)
- Kcnn4 (potassium calcium-activated channel subfamily N member 4): implicated, IMP PMID:30563389 | marker, IEP PMID:26959484
- Kdr: marker via orthology, IEA based on KDR (Hsa)
- Klf15: marker, IEP PMID:25633973
- Klk1: implicated via orthology, IEA based on KLK1 (Hsa)
- Klk1b3 (kallikrein 1-related peptidase B3): implicated via orthology, IEA based on KLK1 (Hsa)
- Klk1c10: implicated via orthology, IEA based on KLK1 (Hsa)
- Klk1c12 (kallikrein 1-related peptidase C12): implicated via orthology, IEA based on KLK1 (Hsa)
- Klk1c2: implicated via orthology, IEA based on KLK1 (Hsa)
- Klk1c3: implicated via orthology, IEA based on KLK1 (Hsa)
- Klk1c4: implicated via orthology, IEA based on KLK1 (Hsa)
- Klk1c6: implicated via orthology, IEA based on KLK1 (Hsa)
- Klk1c8: implicated via orthology, IEA based on KLK1 (Hsa)
- Klk1c9: implicated via orthology, IEA based on KLK1 (Hsa)
- Kras (KRAS proto-oncogene, GTPase): implicated via orthology, IEA based on Ras85D (Dme)
- Lepr: implicated, IMP PMID:18469142 | implicated via orthology, IEA based on LEPR (Hsa)
- Lgals2: implicated via orthology, IEA based on LGALS2 (Hsa)
- Lifr: marker, IEP PMID:15786720
- Lipc: implicated via orthology, IEA based on LIPC (Hsa)
- Lipe: implicated, IMP PMID:18413675
- Loxl1 (lysyl oxidase-like 1): marker, IEP PMID:17378376
- Lpl: marker, IEP PMID:27000070
- Lrp1: implicated via orthology, IEA based on LRP1 (Hsa)
- Lyn: marker, IEP PMID:17039281
- Map1lc3a: marker, IEP PMID:24998254
- Map1lc3b: implicated, IDA PMID:12371906
- Map2k3: implicated, IDA PMID:20550965
- Map2k7: implicated via orthology, IEA based on hep (Dme)
- Map3k7: marker, IEP PMID:28821620; IEP PMID:30854566; IEP PMID:32543140
- Mapk1: implicated, IDA PMID:15607907 | marker, IEP PMID:19298531
- Mapk8: marker, IEP PMID:14512277
- Mb: implicated via orthology, IEA based on MB (Hsa) | implicated, IDA PMID:12935692 | marker, IEP PMID:3315739
- Mc4r: implicated, IMP PMID:23832700; IMP PMID:24400148
- Me1: marker, IEP PMID:23794090
- Me2: marker, IEP PMID:23794090
- Med13: marker, IEP PMID:25287062
- Meis1: marker via orthology, IEA based on MEIS1 (Hsa)
- Met (MET proto-oncogene, receptor tyrosine kinase): marker, IEP PMID:10489112
- Mfn1: marker, IEP PMID:25677476; IEP PMID:27491814
- Mfn2: marker, IEP PMID:26692091; IEP PMID:27085127; IEP PMID:27491814; 1 more
- Mgp: implicated via orthology, IEA based on MGP (Hsa)
- Mif: marker, IEP PMID:20367970
- Mir126a (microRNA 126a): marker via orthology, IEA based on MIR126 (Hsa)
- Mir145: marker, IEP PMID:32178736 | marker via orthology, IEA based on MIR145 (Hsa)
- Mir146a: marker via orthology, IEA based on MIR146A (Hsa)
- Mir155: marker via orthology, IEA based on MIR155 (Hsa)
- Mir208a: implicated, IMP PMID:33605072
- Mir21: marker via orthology, IEA based on MIR21 (Hsa)
- Mir221: marker via orthology, IEA based on MIR221 (Hsa)
- Mir222: marker via orthology, IEA based on MIR222 (Hsa)
- Mir223: implicated, IMP PMID:29689569
- Mir30a: marker, IEP PMID:23326547 | marker via orthology, IEA based on MIR30A (Hsa)
- Mir30b: marker, IEP PMID:23326547
- Mir30e: marker, IEP PMID:28777253
- Mir499a: marker, IEP PMID:21186368 | implicated, IMP PMID:26859150
- Mlxip: implicated via orthology, IEA based on MLXIP (Hsa)
- Mlxipl: implicated via orthology, IEA based on MLXIPL (Hsa)
- Mlycd: marker, IEP PMID:30644033
- Mmp1: implicated via orthology, IEA based on MMP1 (Hsa)
- Mmp1b: implicated via orthology, IEA based on MMP1 (Hsa)
- Mmp2 (matrix metallopeptidase 2): implicated, IDA PMID:23073243 | marker, IEP PMID:16327176; IEP PMID:17913382
- Mmp3: implicated via orthology, IEA based on MMP3 (Hsa)
- Mmp7: marker, IEP PMID:12875773
- Mmp9: marker, IEP PMID:17207419; IEP PMID:17913382; IEP PMID:23905389
- Mpo: marker via orthology, IEA based on MPO (Hsa)
- Mrtfa: marker, IEP PMID:25633973
- Msr1: marker via orthology, IEA based on MSR1 (Hsa)
- Mthfr: implicated via orthology, IEA based on MTHFR (Hsa)
- Mtor: implicated, IDA PMID:15367823; IMP PMID:20861467; IMP PMID:21357504
- Mtpn: marker, IEP PMID:10329199
- Mtr (5-methyltetrahydrofolate-homocysteine methyltransferase): implicated via orthology, IEA based on MTR (Hsa)
- Mtrr: implicated via orthology, IEA based on MTRR (Hsa)
- Mttp: implicated via orthology, IEA based on MTTP (Hsa)
- Muc1: marker via orthology, IEA based on MUC1 (Hsa)
- Myc: implicated, IDA PMID:22000973
- Myh15: implicated via orthology, IEA based on MYH15 (Hsa)
- Myh4: marker, IEP PMID:25060722
- Myh6: marker, IEP PMID:1703406; IEP PMID:2950137
- Myh7: marker via orthology, IEA based on MYH7 (Hsa) | marker, IEP PMID:1703406; IEP PMID:2950137
- Ndufs3: marker, IEP PMID:24388463
- Nfatc4: implicated via orthology, IEA based on NFATC4 (Hsa)
- Nfe2l2 (NFE2 like bZIP transcription factor 2): marker, IEP PMID:23528973
- Nfkbia (NFKB inhibitor alpha): marker, IEP PMID:20231522
- Nme1: marker, IEP PMID:14559858
- Nos1: implicated, IDA PMID:17913382 | marker, IEP PMID:17673519
- Nos2: marker via orthology, IEA based on NOS2 (Hsa)
- Nos3: implicated, IDA PMID:22022327 | marker, IEP PMID:17487232; IEP PMID:29331788; IEP PMID:9747440 | implicated via orthology, IEA based on NOS3 (Hsa)
- Notch1: marker, IEP PMID:32089723
- Nox4: marker, IEP PMID:23850346
- Nppa: marker via orthology, IEA based on NPPA (Hsa) | implicated, IDA PMID:2136863; IDA PMID:23905381 | marker, IEP PMID:16272201; IEP PMID:24013683
- Nppb: marker, IEP PMID:10828832; IEP PMID:16272201; IEP PMID:16762434 | marker via orthology, IEA based on NPPB (Hsa) | implicated, IDA PMID:23905381; IDA PMID:24013683
- Nppc: marker, IEP PMID:10828832
- Npr1: marker, IEP PMID:16272201
- Npy: marker via orthology, IEA based on NPY (Hsa)
- Nqo1: marker, IEP PMID:22990325
- Nr1h3: marker via orthology, IEA based on NR1H3 (Hsa) | implicated via orthology, IEA based on NR1H3 (Hsa)
- Nr3c2: implicated, IMP PMID:22304485
- Nras: implicated via orthology, IEA based on Ras85D (Dme)
- Nrf1: marker, IEP PMID:17704287
- Nucleolin: marker, IEP PMID:24608397
- Oaz1: implicated via orthology, IEA based on OAZ1 (Hsa)
- Ogg1: implicated via orthology, IEA based on OGG1 (Hsa)
- Ogt: marker, IEP PMID:22128088
- Opa1: marker, IEP PMID:24388463; IEP PMID:27491814
- Oprd1: implicated, IDA PMID:10900218
- Oprk1: marker, IEP PMID:15076225
- Parp2: marker, IEP PMID:25281201
- Pbrm1: marker, IEP PMID:23702776
- Pcsk9: implicated via orthology, IEA based on PCSK9 (Hsa)
- Pde1a: marker, IEP PMID:12834273
- Pde2a (phosphodiesterase 2A): marker, IEP PMID:12834273
- Pde3a (phosphodiesterase 3A): marker, IEP PMID:12834273
- Pde5a: marker via orthology, IEA based on PDE5A (Hsa) | implicated, IMP PMID:17606845
- Pde9a: implicated, IMP PMID:28649129
- Pdgfrb: marker, IEP PMID:11973598
- Pecam1 (platelet and endothelial cell adhesion molecule 1): marker via orthology, IEA based on PECAM1 (Hsa)
- Penk: marker, IEP PMID:21247719
- Pgf: marker via orthology, IEA based on PGF (Hsa)
- Phactr1: implicated via orthology, IEA based on PHACTR1 (Hsa) | marker via orthology, IEA based on PHACTR1 (Hsa)
- Pik3cb: implicated via orthology, IEA based on Pi3K92E (Dme)
- Pik3cd: implicated via orthology, IEA based on Pi3K92E (Dme)
- Pla2g7: marker via orthology, IEA based on PLA2G7 (Hsa)
- Plat: marker, IEP PMID:9405184
- Plau: implicated, IDA PMID:22160250
- Plcd1: marker, IEP PMID:15276620
- Plekha7: implicated, IMP PMID:25136115; IMP (Plekha7<em4Mcwi>) PMID:25136115
- Pln: implicated, IDA PMID:23458196
- Pltp: marker via orthology, IEA based on PLTP (Hsa)
- Pon1: implicated via orthology, IEA based on PON1 (Hsa) | marker via orthology, IEA based on PON1 (Hsa)
- Pon2: implicated via orthology, IEA based on PON2 (Hsa)
- Postn: marker, IEP PMID:16414453
- Ppara: implicated via orthology, IEA based on PPARA (Hsa)
- Ppard: implicated, IDA PMID:15728586
- Pparg: implicated, IMP PMID:18360056
- Ppargc1a: implicated, IDA PMID:23533487 | marker, IEP PMID:22105890; IEP PMID:23152488
- Ppbp (pro-platelet basic protein): marker via orthology, IEA based on PPBP (Hsa)
- Ppp3ca: implicated, IDA PMID:16799071
- Ppp3cb: implicated, IDA PMID:16496058 | implicated via orthology, IEA based on PPP3CB (Hsa)
- Ppp3r1: implicated, IDA PMID:16214533 | implicated via orthology, IEA based on PPP3R1 (Hsa)
- Prkaa2: marker, IEP PMID:30644033
- Prkca: implicated, IDA PMID:12619877; IDA PMID:15532718; IAGP PMID:15792354
- Prkcb: implicated, IDA PMID:12887134; IDA PMID:16900949
- Prkcd (protein kinase C, delta): marker, IEP PMID:15792354; IEP PMID:16924416 | implicated, IDA PMID:15532718; IAGP PMID:15792354
- Prkce: implicated, IAGP PMID:15792354
- Prkcz: implicated, IDA PMID:16900949
- Prkd1: marker, IEP PMID:16648482 | implicated via orthology, IEA based on PRKD1 (Hsa)
- Pten: implicated, IDA PMID:15929827 | marker, IEP PMID:16188065; IEP PMID:22609523
- Ptger2: implicated, IMP PMID:33822473
- Ptgir: implicated, IDA PMID:33057388
- Ptgs2: implicated, IMP PMID:18542928
- Pth: implicated via orthology, IEA based on PTH (Hsa)
- Ptk2: marker, IEP PMID:12732587; IEP PMID:17913382
- Ptk2b: marker, IEP PMID:12124218
- Ptn: marker, IEP PMID:21224495
- Pygm: implicated, IDA PMID:10498852
- Rac1: implicated, IAGP PMID:12642504
- Ramp2: marker, IEP PMID:15680493; IEP PMID:16987513
- Rapgef3: marker, IEP PMID:18323524
- Rbm10: marker, IEP PMID:30257214
- Rbp4: marker via orthology, IEA based on RBP4 (Hsa)
- Rcan1: implicated, IDA PMID:12124198
- Rela (RELA proto-oncogene, NF-kB subunit): implicated, IDA PMID:15728586 | marker, IEP PMID:18543397
- Ren: marker, IEP PMID:22796710
- Retn: marker via orthology, IEA based on RETN (Hsa)
- Rfc1: marker, IEP PMID:22720015
- Rhoa: implicated, IMP PMID:17316608 | marker, IEP PMID:17184496
- Rock1: implicated, IMP PMID:17316608
- Rock2: implicated, IMP PMID:17316608
- Rps6kb1: marker, IEP PMID:16540832
- Rtel1: implicated via orthology, IEA based on RTEL1 (Hsa)
- Ryr1: implicated via orthology, IEA based on RYR1 (Hsa)
- Ryr2: implicated via orthology, IEA based on RYR2 (Hsa), Ryr2 (Mmu)
- S100a1: marker via orthology, IEA based on S100A1 (Hsa) | implicated, IDA PMID:12619862
- S100b: marker via orthology, IEA based on S100B (Hsa)
- S1pr1 (sphingosine-1-phosphate receptor 1): implicated, IDA PMID:11549339
- Scn5a: implicated via orthology, IEA based on SCN5A (Hsa)
- Selp: marker via orthology, IEA based on SELP (Hsa)
- Serpina1: implicated via orthology, IEA based on SERPINA1 (Hsa)
- Serpine1 (serpin family E member 1): marker, IEP PMID:11961044 | implicated, IDA PMID:15604340
- Serpinf1: marker via orthology, IEA based on SERPINF1 (Hsa)
- Serpinf2: marker via orthology, IEA based on SERPINF2 (Hsa)
- Sfrp4: marker, IEP PMID:20528676
- Sirt1: marker, IEP PMID:18192848; IEP PMID:19142216; IEP PMID:25281201
- Sirt6: marker, IEP PMID:22335191
- Slc1a5: marker, IEP PMID:23794090
- Slc22a5: marker, IEP PMID:22796714
- Slc25a4: marker via orthology, IEA based on SLC25A4 (Hsa) | implicated, IMP PMID:17210842
- Slc39a12: implicated, IMP PMID:26258299; IMP (Slc39a12<em77Tja>) PMID:26258299
- Slc6a4: implicated via orthology, IEA based on SLC6A4 (Hsa)
- Slc7a5: marker, IEP PMID:23794090
- Slc8a1: implicated, IDA PMID:15615841
- Slc9a1 (solute carrier family 9 member A1): implicated, IDA PMID:17356886; IMP PMID:19179646 | marker, IEP PMID:22588937
- Slc9a3 (solute carrier family 9 member A3): implicated, IMP PMID:24622516
- Smarca4: marker, IEP PMID:23702776
- Smarcd3: marker, IEP PMID:23702776
- Sod2 (superoxide dismutase 2): implicated, IDA PMID:15454275
- Sod3: implicated, IDA PMID:16840738 | implicated via orthology, IEA based on SOD3 (Hsa)
- Sox13: implicated via orthology, IEA based on Sox102F (Dme)
- Sox2: implicated, IMP PMID:34321385
- Sox5: implicated via orthology, IEA based on Sox102F (Dme)
- Sox6: implicated via orthology, IEA based on Sox102F (Dme)
- Spp1: implicated via orthology, IEA based on SPP1 (Hsa)
- Srd5a1: marker via orthology, IEA based on SRD5A1 (Hsa)
- Srf: implicated via orthology, IEA based on SRF (Hsa)
- Srsf1: marker, IEP PMID:26619200
- Star: marker, IEP PMID:19349910
- Stat3 (signal transducer and activator of transcription 3): marker, IEP PMID:23404057
- Stox1: implicated via orthology, IEA based on STOX1 (Hsa)
- Tac1: implicated, IDA PMID:2471579
- Tbx2 (T-box transcription factor 2): implicated via orthology, IEA based on TBX2 (Hsa)
- Tbx21 (T-box transcription factor 21): marker, IEP PMID:29564567
- Tgfb1: marker, IEP PMID:15542404; IEP PMID:17213961; IEP PMID:27108788; 1 more | marker via orthology, IEA based on TGFB1 (Hsa)
- Tgm2: implicated, IMP PMID:12702643
- Thbd: marker via orthology, IEA based on THBD (Hsa)
- Thbs1: marker, IEP PMID:16630453
- Thra: marker, IEP PMID:17389455
- Thrb: marker, IEP PMID:17389455
- Timp1: marker, IEP PMID:19134282
- Timp4: marker, IEP PMID:10067796
- Tlr2: implicated, IMP PMID:30877771
- Tnf: marker, IEP PMID:26959484; IEP PMID:32178736 | marker via orthology, IEA based on TNF (Hsa)
- Tnni1: implicated via orthology, IEA based on wupA (Dme)
- Tnni2: implicated via orthology, IEA based on wupA (Dme)
- Tnni3: implicated via orthology, IEA based on wupA (Dme)
- Tnnt2: implicated via orthology, IEA based on TNNT2 (Hsa)
- Tomm70 (translocase of outer mitochondrial membrane 70): marker, IEP PMID:25022898
- Trim44: marker via orthology, IEA based on TRIM44 (Hsa) | marker, IEP PMID:35855640 | implicated, IMP PMID:35855640
- Trpm4: marker, IEP PMID:16966582
- Ttn: implicated, IDA PMID:12221049
- Twist1: marker, IEP PMID:25593290
- Txnip: implicated, IDA PMID:16172122
- Ucn: marker, IEP PMID:11087261
- Ucp2: marker, IEP PMID:17704287
- Ucp3: marker, IEP PMID:17704287
- Ugcg: marker, IEP PMID:23528973
- Uts2: marker via orthology, IEA based on UTS2 (Hsa)
- Vcam1: marker via orthology, IEA based on VCAM1 (Hsa)
- Vegfa: marker via orthology, IEA based on VEGFA (Hsa) | marker, IEP PMID:26959484
- Vldlr: marker, IEP PMID:8603509
- Vwf: marker via orthology, IEA based on VWF (Hsa)
- Wwtr1: implicated via orthology, IEA based on yki (Dme)
- Xdh: implicated via orthology, IEA based on XDH (Hsa)
- Xrcc3: implicated via orthology, IEA based on XRCC3 (Hsa)
- Yap1: implicated via orthology, IEA based on yki (Dme)
- Yy1 (YY1 transcription factor): implicated, IDA PMID:15567155
